Rheaume et al.Nat Commun.29, Retina
Mus musculus, CellMarker 2.0

Cell Ontology: CL:0000740
Papers: Single cell transcriptome profiling of retinal ganglion cells identifies cellular subtypes. Nature communications 2018 (PMID 30018341)
Tissue: Retina
Condition: normal

Marker genes (13):
- Rp23-407n2.2: single-cell sequencing (PMID 30018341)
- Tafa4 (TAFA chemokine like family member 4): reported as Fam19a4; single-cell sequencing (PMID 30018341)
- Ptprt (protein tyrosine phosphatase receptor type T): single-cell sequencing (PMID 30018341)
- Nts (neurotensin): single-cell sequencing (PMID 30018341)
- Aldh1l1 (aldehyde dehydrogenase 1 family, member L1): single-cell sequencing (PMID 30018341)
- Crym (crystallin, mu): single-cell sequencing (PMID 30018341)
- Piezo2 (piezo-type mechanosensitive ion channel component 2): single-cell sequencing (PMID 30018341)
- Scn7a (sodium channel, voltage-gated, type VII, alpha): single-cell sequencing (PMID 30018341)
- Colq (collagen like tail subunit of asymmetric acetylcholinesterase): single-cell sequencing (PMID 30018341)
- Rhoj (ras homolog family member J): single-cell sequencing (PMID 30018341)
- Ptgfr (prostaglandin F receptor): single-cell sequencing (PMID 30018341)
- Hsd11b2 (hydroxysteroid 11-beta dehydrogenase 2): single-cell sequencing (PMID 30018341)
- Gpr101 (G protein-coupled receptor 101): single-cell sequencing (PMID 30018341)
